CREB3L3 (cAMP responsive element binding protein 3 like 3)
Homo sapiens, ChEA3 tissue library, lymphatic

Content: genes co-expressed with the factor in samples of this tissue

Co-expressed genes (300):
PLA2G2A, ACNATP, MBL2, PRAP1, CPN2, CPN1, SDSL, ERICH5, LBP, LRG1, ITIH3, TMEM176A, C8B, CA12, TESC, ALDH8A1, GLS2, GJB1, ZNF511-PRAP1, C4A, VWA1, GPT, OGDHL, SERPINA6, NR1H4,
SLC22A11, PCSK1, APOC2, MASP2, SLC67A1-AS, SLC27A2, SDS, TRMT112P4, ASPG, RIPPLY1, SERPINF2, PC, RHOD, DHODH, C9, GOLT1A, CES1, STARD10, SLC22A12, DUSP9, SLC13A5, ABCC6P1, MAT1A, AGXT, TMEM278,
RTKN, HP, APOC1, CHI3L1, RP11-350E12.4, ALDH4A1, CFHR2, SLC43A1, APOB, FBP1, C4B, SLC5A6, CYP2E1, KHK, KRTAP5-6, CHRD, GOT1, CFB, APCS, SERPINA10, HPR, SLC28A1, GPX2, SDC1, DUSP23,
FA2H, HKDC1, ACY1, SERPINA3, BX842568.1, EFNA2, CTD-2139B15.1, FNDC4, SEPHS2, ABCC6, MYH4, SALL1, CFHR1, MST1, DYDC2, HPX, ADH6, APOA2, ITIH4, VTN, C8A, AKR1C1, CDIPT, PCK1, OR10J6P,
FOXA2, SCARB1, SLC2A9, SLC16A14, PALM3, ORM1, DEFB1, LDHD, SLC13A3, ALDOB, AC007325.2, C4BPA, C4B_2, FN3K, ASS1, EFNA1, HOGA1, PGLYRP2, APMAP, GC, GCGR, HSD3B7, CYP4F2, RP11-736N17.9, SHROOM1,
ASL, MSRB1, NOX1, RIDA, MFSD2A, CIMIP2C, FGG, RP11-248B24.5, EPS8L2, HNF1A, CYP4F3, IGFBP1, CYP21A2, C4BPB, C3P1, C2orf72, GREM2, PCBD1, SERINC2, SLC33A2, APOC4-APOC2, FAM20A, ORM2, HJV, MVK,
SLC13A2, HAO1, CEBPA, PRAMEF10, PXMP2, GPX3, SLC22A17, CDHR2, ACMSD, F12, TMEM163, PLA2G12B, ATP2B2, SLC35C1, APOE, HPD, SP5, CRPP1, UGT3A1, RAP2CP1, TGM3, C5, MGST1, ARG1, PRAMEF33,
GDA, ABCG8, FGGY, ONECUT1, FXYD2, SORCS2, RPRML, INHBE, INHBC, KLHDC7A, HGD, GK, FGA, UNC93A, POR, CFAP90, SAA2, TST, PRODH, CDHR5, SLC23A1, PAH, CLRN3, APOA4, TMT1B,
GCKR, TTPA, NUCB1, SGK2, LIPC, TTYH2, CTH, PLIN5, SERPINA1, CPLX2, SLC2A10, CDO1, CFHR4, MOS, TLE6, RAB5IF, FAHD2A, SLC7A9, HAL, AGT, WDR13, AMBP, CCDC177, SLC27A4, BAAT,
FGFR4, SMPX, MTARC2, PGBD5, MPST, CLDN2, RP11-959F10.6, PCSK9, DNER, AMDHD1, FURIN, CRP, CPS1, FGB, AKR1C3, REEP6, ABCG5, MST1L, ANXA9, ASPHD1, RGN, UGT2B4, HSD17B6, C8G, TYMP,
TMEM205, MST1P2, TGFBR3L, LRRC73, CAMSAP3, FBXO17, CYP2C18, CD14, FAM20C, USP35, MUC13, PLPPR1, ITIH2, CYP4F11, AC009014.3, SLC1A1, METRN, RP5-966M1.6, PAEP, CGREF1, SDCBP2, AVPI1, TRIM55, RILP, ECHDC2,
CTB-96E2.2, RND1, PBLD, ABCC6P2, SLC22A7, HDHD3, QPRT, VN1R48P, RP11-740C1.2, SLCO1B1, GCNT1P4, SPRYD4, RTN4RL2, RP4-608O15.3, QDPR, SAA1, TCEA3, CAMK2N2, DNAJC22, CISD3, LCN12, CHCHD10, RBP1, PRKACA, SEZ6L2
